peptidoglycan catabolic process
Sus scrofa, Gene Ontology annotations

The chemical reactions and pathways resulting in the breakdown of peptidoglycans, any of a class of glycoconjugates found in bacterial cell walls and consisting of long glycan strands of alternating residues of beta-(1,4) linked N-acetylglucosamine and N-acetylmuramic acid, cross-linked by short peptides.

Identifier: GO:0009253
Synonyms: murein catabolic process; murein catabolism; peptidoglycan breakdown; peptidoglycan catabolism; peptidoglycan degradation
Parent terms: is a peptidoglycan metabolic process; is a glycosaminoglycan catabolic process
Aspect: biological process
Evidence codes: IEA electronic annotation

Genes annotated directly: involved in, IEA (5):
PGLYRP2, LOC100523177, PGLYRP1, PGLYRP3, PGLYRP4
